# Pathologic fracture of vertebrae

Organism: Homo sapiens
Source: Enrichr library PheWeb 2019
Set type: genes mapped to variants associated with a trait
Resource: http://pheweb.sph.umich.edu/

Genes (15):
SARDH, CCDC12, SI, DPYD, IKZF3, HBE1, MED1, PCDH10, CDK12, PFDN4, ACSL4, HBG2, RFX3, FBXL20, GRB7
